Pathway: mitochondrial fatty acid beta-oxidation of saturated fatty acids
Species: Rattus norvegicus
Database: Reactome, Enrichment Map gene sets
Identifier: R-RNO-77286.1
Note: members projected from human orthologs

Genes (9):
Acadl, Acadm, Acads, Acadvl, Echs1, Hadh, Hadha, Hadhb, Mecr
